Organism: Homo sapiens
Source: DoRothEA
Confidence scale: A (highest, curated) to E (lowest, predicted from motifs or co-expression)

Confidence C, positive mode of regulation (54):
- AAK1 (AP2 associated kinase 1)
- ACTB (actin beta)
- ARHGEF4 (Rho guanine nucleotide exchange factor 4)
- ARHGEF7 (Rho guanine nucleotide exchange factor 7)
- ARPC5L (actin related protein 2/3 complex subunit 5 like)
- ASPSCR1 (ASPSCR1 tether for SLC2A4, UBX domain containing)
- BICRAL (BICRA like chromatin remodeling complex associated protein)
- BRCA1 (BRCA1 DNA repair associated)
- CAP1 (cyclase associated actin cytoskeleton regulatory protein 1)
- CBX8 (chromobox 8)
- CCDC171 (coiled-coil domain containing 171)
- CDK13 (cyclin dependent kinase 13)
- DLG1 (discs large MAGUK scaffold protein 1)
- DOCK4 (dedicator of cytokinesis 4)
- EFR3A (EFR3 homolog A)
- ELOVL6 (ELOVL fatty acid elongase 6)
- ERBB2 (erb-b2 receptor tyrosine kinase 2)
- ERCC1 (ERCC excision repair 1, endonuclease non-catalytic subunit)
- EXOC6 (exocyst complex component 6)
- FRYL (FRY like transcription coactivator)
- IPO11 (importin 11)
- LARP4B (La ribonucleoprotein 4B)
- LIG4 (DNA ligase 4)
- LSM4 (LSM4 homolog, U6 small nuclear RNA and mRNA degradation associated)
- MAD2L1BP (MAD2L1 binding protein)
- MARK2 (microtubule affinity regulating kinase 2)
- MBNL1 (muscleblind like splicing regulator 1)
- MED15 (mediator complex subunit 15)
- NCOA2 (nuclear receptor coactivator 2)
- NEK7 (NIMA related kinase 7)
- NFIB (nuclear factor I B)
- NIPBL (NIPBL cohesin loading factor)
- NSD3 (nuclear receptor binding SET domain protein 3)
- OXR1 (oxidation resistance 1)
- PNKP (polynucleotide kinase 3'-phosphatase)
- PTK2B (protein tyrosine kinase 2 beta)
- PTPN12 (protein tyrosine phosphatase non-receptor type 12)
- PTTG1IP (PTTG1 interacting protein)
- RABGEF1 (RAB guanine nucleotide exchange factor 1)
- RNF38 (ring finger protein 38)
- SEC31A (SEC31 homolog A, COPII component)
- STIM2 (stromal interaction molecule 2)
- TBC1D5 (TBC1 domain family member 5)
- TCF12 (transcription factor 12)
- TM9SF3 (transmembrane 9 superfamily member 3)
- TOMM70 (translocase of outer mitochondrial membrane 70)
- TRAPPC10 (trafficking protein particle complex subunit 10)
- TSNARE1 (t-SNARE domain containing 1)
- UBR4 (ubiquitin protein ligase E3 component n-recognin 4)
- UTRN (utrophin)
- VPS13B (vacuolar protein sorting 13 homolog B)
- VPS53 (VPS53 subunit of GARP complex)
- WDR37 (WD repeat domain 37)
- ZNF280D (zinc finger protein 280D)

Transcription factor: GABPA (GA binding protein transcription factor subunit alpha)
